muscle cell of abdominal 4 lateral transverse muscle 1
Drosophila melanogaster, FlyBase phenotype annotations (phenotypic class, or the anatomical structure affected)

Any muscle cell (FBbt:00005074) that is part of some abdominal 4 lateral transverse muscle 1 (FBbt:00058621).

Identifier: FBbt:00000811
Synonyms: A4 LT1 cell
Parent terms: is a muscle cell of A1-7 lateral transverse muscle 1; is a abdominal 4 lateral transverse muscle cell; part of abdominal 4 lateral transverse muscle 1

Genes whose perturbation gives this phenotype (4):
- drl (derailed): drl<R343> PMID:8787750; drl<R300> PMID:8787750
- insc (inscuteable): insc<P8> PMID:7615665
- ap (apterous): ap<hs.PB> PMID:1524829; ap<P44> PMID:1524829
- Dr (Drop): Dr<Δ68> PMID:9486795
